Organism: Mus musculus
Source: Gene Ontology annotations
Aspect: molecular function
Evidence codes: IBA biological aspect of ancestor; IDA direct assay; IEA electronic annotation; IGI genetic interaction; IMP mutant phenotype; ISO sequence orthology; ISS sequence or structural similarity; TAS traceable author statement

Genes annotated directly (27):
- Kcnn1: enables, ISO
- Kcnj6: enables, IDA PMID:7926018; IDA PMID:8573147; IDA PMID:10562331; IEA; 1 more
- Kcnn3: enables, IEA; ISO
- Kcnj2: enables, IDA PMID:7680768; IDA PMID:8282096; TAS; IEA; 2 more
- Kcnj3: contributes to, IBA; ISO; IEA | enables, IEA
- Abcc9 (ATP-binding cassette, sub-family C member 9): contributes to, IGI with Kcnj8 PMID:31821173; IGI with Abcc9 PMID:31821173
- Kcnh2: enables, IDA PMID:9351462; IBA; ISO; IEA
- Kcnn4: enables, ISO
- Kcnh3: enables, IDA PMID:10191308; IDA PMID:19623261; IDA PMID:19808681; ISO; 1 more
- Kcnh6: enables, ISO; IEA
- Kcnj9: contributes to, IBA | enables, IEA
- Kcnj4: enables, IDA PMID:7926018; IDA PMID:8013643; IEA; ISO
- Kcnk1: enables, IDA PMID:9013852
- Kcnn2: enables, ISO
- Kcnj1: contributes to, IBA | enables, IEA; ISS; ISO
- Kcnj10: enables, IMP (occurs in astrocyte; occurs in hippocampus) PMID:19515915; IMP (occurs in perineuronal satellite cell; occurs in dorsal root ganglion) PMID:20074622; IEA; ISO
- Kcnh7: enables, IBA; ISO; IEA
- Kcnj13: contributes to, IBA | enables, IEA; ISS; ISO
- Kcne2: contributes to, ISO
- Kcnj14: contributes to, IBA | enables, IEA; ISO
- Kcnh4: enables, IEA
- Kcnj5: contributes to, IBA; ISO; IEA | enables, IEA; ISS; ISO
- Kcnj11: enables, IMP (part of negative regulation of insulin secretion; occurs in plasma membrane; directly negatively regulates voltage-gated calcium channel activity) PMID:16924481; IMP PMID:33196462; IMP (part of negative regulation of insulin secretion) PMID:33196462; IDA PMID:7502040; 2 more
- Kcnj12: contributes to, IBA | enables, IEA; ISS; ISO
- Kcnj8: contributes to, IGI with Kcnj8 PMID:31821173; IGI with Abcc9 PMID:31821173; IBA | enables, IEA
- Kcnj16: contributes to, IBA | enables, IEA
- Kcnj15: contributes to, IBA | enables, IEA; ISO

GO term: inward rectifier potassium channel activity
Enables the transmembrane transfer of a potassium ion by an inwardly-rectifying voltage-gated channel. An inwardly rectifying current-voltage relation is one where at any given driving force the inward flow of K+ ions exceeds the outward flow for the opposite driving force. The inward-rectification is due to a voltage-dependent block of the channel pore by a specific ligand or ligands, and as a result the macroscopic conductance depends on the difference between membrane voltage and the K+ equilibrium potential rather than on membrane voltage itself.
Identifier: GO:0005242
Synonyms: Kir channel activity
Parent terms: is a voltage-gated potassium channel activity; is a ligand-gated monoatomic cation channel activity
Child terms with annotated genes: ATP-activated inward rectifier potassium channel activity (3); G-protein activated inward rectifier potassium channel activity (4)
